Organism: Aspergillus nidulans FGSC A4
Source: Gene Ontology annotations
Aspect: molecular function
Evidence codes: IBA biological aspect of ancestor; IEA electronic annotation

Genes annotated directly (4):
- ANIA_04425 (3'-5'-exodeoxyribonuclease): enables, IBA
- ANIA_04964 (TatD family hydrolase): enables, IBA
- ANIA_00556 (MRX complex nuclease subunit): enables, IEA
- ANIA_07325 (DNA-directed DNA polymerase delta POL3): enables, IBA; IEA

Further genes annotated to more specific terms (3):
pol2, ANIA_00040, ANIA_04736

GO term: 3'-5'-DNA exonuclease activity
Catalysis of the sequential cleavage of mononucleotides from a free 3' terminus of a DNA molecule.
Identifier: GO:0008296
Synonyms: 3'-5' exodeoxyribonuclease activity; 3'-5'-exodeoxyribonuclease activity
Parent terms: is a 3'-5' exonuclease activity; is a DNA exonuclease activity, producing 5'-phosphomonoesters
Child terms with annotated genes: single-stranded DNA 3'-5' DNA exonuclease activity (2); double-stranded DNA 3'-5' DNA exonuclease activity (1)
